Organism: Homo sapiens
Source: Alliance of Genome Resources disease annotations
Evidence codes: IAGP association of genotype and phenotype

Associated genes (1):
- RNU6-2 (RNA, U6 small nuclear 2): implicated, IAGP

Disease: retinitis pigmentosa 104
A retinitis pigmentosa that is charaterized by onset of night blindness and/or loss of peripheral vision in adolescence and that has material basis in heterozygous mutation in the RNU6-2 gene on chromosome 19p13.
Identifier: DOID:0051095
Parent terms: is a autosomal dominant disease; is a retinitis pigmentosa
